# abnormal incomplete closing of the choroid fissure

Organism: Xenopus tropicalis
Source: Xenbase phenotype annotations

Abnormally incompletely closed choroid fissure.

Genes whose perturbation gives this phenotype (1):
- bcor (BCL6 corepressor): morpholino injection PMID:17517692

Identifier: XPO:0103451
Synonyms: abnormally incompletely closed choroid fissure
